caudal artery
Danio rerio, Alliance of Genome Resources curated wild-type expression

Extension of the dorsal aorta in the post-vent region.

Identifier: ZFA:0000011
Synonyms: CA
Parent terms: is a anatomical entity; is a artery; part of post-vent vasculature; part of axial blood vessel
Aspect: zebrafish anatomy

Genes expressed here (18):
- adarb1b (adenosine deaminase RNA specific B1b): (Pharyngula:Prim-5, RNA in situ)
- ahr2 (aryl hydrocarbon receptor 2): (Hatching:Long-pec, RNA in situ) PMID:12151636; (Pharyngula:Prim-25, RNA in situ) PMID:12151636
- arhgef9b (Cdc42 guanine nucleotide exchange factor 9b): (Pharyngula:Prim-15, RNA in situ) PMID:25584797; (Pharyngula:Prim-5, RNA in situ) PMID:25584797
- dab2 (DAB adaptor protein 2): (Pharyngula:Prim-5, RNA in situ) PMID:23959107
- dlc (deltaC): (Pharyngula:Prim-5, RNA in situ) PMID:25416946; (Pharyngula:Prim-5, RNA in situ) PMID:23959107
- efnb2a (ephrin B2a): (Pharyngula:Prim-5, RNA in situ) PMID:25416946; (Pharyngula:Prim-5, RNA in situ) PMID:23959107
- erg (ETS transcription factor ERG): (Pharyngula:Prim-15, RNA in situ) PMID:19027849; (Segmentation:26+ somites, RNA in situ) PMID:19027849
- flt4 (fms related receptor tyrosine kinase 4): (Pharyngula:Prim-5, RNA in situ) PMID:23959107
- lmo4la (LIM domain only 4-like a): (Pharyngula:Prim-5, RNA in situ)
- lrp1aa (low density lipoprotein receptor-related protein 1Aa): (Hatching:Long-pec, RNA in situ) PMID:22777006
- mcamb (melanoma cell adhesion molecule b): (Pharyngula:Prim-5, RNA in situ) PMID:15580611; (Pharyngula:Prim-5, RNA in situ)
- notch1b (notch receptor 1b): (Pharyngula:Prim-5, RNA in situ) PMID:25416946
- notch3 (notch receptor 3): (Pharyngula:Prim-5, RNA in situ) PMID:23959107; (Pharyngula:Prim-5, RNA in situ) PMID:25416946
- runx1 (RUNX family transcription factor 1): (Hatching:Long-pec, RNA in situ) PMID:16457800
- stab2 (stabilin 2): (Pharyngula:Prim-5, RNA in situ) PMID:23959107
- sult2st1 (sulfotransferase family 2, cytosolic sulfotransferase 1): (Pharyngula:Prim-5, RNA in situ)
- trim33 (tripartite motif containing 33): (Pharyngula:Prim-5, RNA in situ)
- vwf (von Willebrand factor): (Adult, immunohistochemistry) PMID:21035359
